# MZ4

Organism: Homo sapiens
Source: Probes & Drugs

Targets (6):
- BRD2 (bromodomain containing 2): cellular pActivity 6.2
- BRD3 (bromodomain containing 3): cellular pActivity 6.5
- BRD4 (bromodomain containing 4): biochemical pActivity 7.77; cellular pActivity 7.38
- ELOB (elongin B): biochemical pActivity 7.58
- ELOC (elongin C): biochemical pActivity 7.58
- VHL (von Hippel-Lindau tumor suppressor): biochemical pActivity 7.58
